motor peripheral neuropathy
Mus musculus, Alliance of Genome Resources disease annotations

A neuropathy that is characterized by inflammation or degeneration of the peripheral motor nerves.

Identifier: DOID:2477
Synonyms: hereditary motor and sensory neuropathies; hereditary motor and sensory neuropathy; HMSN; HSMN; HSMN - hereditary sensory and motor neuropathy; neuropathic muscular atrophy
Parent terms: is a neuropathy; is a Nervous System Heredodegenerative Disorders
Child terms with annotated genes: Alstrom syndrome (1); SPOAN syndrome (1); hereditary neuropathy with liability to pressure palsies (1); autosomal recessive sensory neuropathy with spastic paraplegia (1); autosomal dominant distal hereditary motor neuronopathy 7 (1); sensory ataxic neuropathy, dysarthria, and ophthalmoparesis (1); Refsum disease (3); Charcot-Marie-Tooth disease (106); hereditary spastic paraplegia (122); Giant Axonal Neuropathy (2)
Evidence codes: IEA electronic annotation; TAS traceable author statement

Associated genes (6):
- Egr2 (early growth response 2): implicated via orthology, IEA based on EGR2 (Hsa)
- Slc5a6 (solute carrier family 5 (sodium-dependent vitamin transporter), member 6): implicated via orthology, IEA based on SLC5A6 (Hsa)
- Tfg (Trk-fused gene): implicated via orthology, IEA based on TFG (Hsa)
- Stmn2 (stathmin-like 2): implicated, TAS (Stmn2<em1Jmi>) PMID:35767949; TAS (Stmn2<em2Jmi>) PMID:35767949
- Arhgef10 (Rho guanine nucleotide exchange factor 10): implicated via orthology, IEA based on ARHGEF10 (Hsa)
- Slc12a6 (solute carrier family 12, member 6): implicated, TAS (Slc12a6<em1Dlp>) PMID:27485015

Further genes annotated to more specific terms (230):
Mars1, Gbf1, Ap4e1, Cpt1c, Nfasc, Gstt2, Nipal4, Fgd4, Phyh, Mtm1, Capn9, Ndrg1, Ap4b1, Atp5mc1, Hspb8, Mtmr7, Hars2, Tomm70a, Inf2, Kif1c, Fgd6, Hspd1, Gars1, Reep4, Iba57,
Capn2, Klc2, Cryaa, L1cam, Nrcam, Gjc2, Trpm3, Ap5z1, Selenoi, Atp13a2, Dars2, Spg11, Jph1, Fgd3, Spg7, Prps1, Bscl2, Atl3, Aars2, Cadm3, Litaf, Dhtkd1, Gba2, Mag, Fig4,
Reep6, Mars2, Prps1l1, Sptan1, Slc5a7, Morc2b, Snapc4, Psmc4, Mtmr4, Arl6ip1, Atp4a, Zfyve26, Abhd16a, Dstyk, Pnpla7, Prps1l3, Opa3, Tecpr2, Plp1, Fgd1, Mpv17, Nfu1, Rtn2, Mfn2, Dnm2,
Hspb2, Sbf1, Naglu, Rnf170, Kif1a, Reep3, Vamp1, Pnpla6, Mpz, Pex7, Borcs7, Tmem63c, Kif20a, Insc, Gan, Surf1, Polg, Atp1a3, Trpm7, Yars1, Mtmr1, Hk1, Fa2h, Mfn1, Pmp22,
Erlin2, Hoxd10, Capn1, Plekhg5, Atp5mc3, Prx, Ficd, Fhdc1, Atp13a3, Pdk3, Rtn1, Spast, Kif1b, Vps37a, Ap4s1, Amfr, Nefl, Afg3l2, Prpsap1, Jag1, Nipa2, Mme, Gjb1, Hars1, Atp1a1,
Cyp7b1, Atl1, Mtmr6, Capn3, Atp5mc2, Chl1, Mtrfr, Mtmr3, Itpr3, Pdxk, Slc33a1, Nipa1, Prpsap2, Mx2, Lrsam1, Cyp2u1, Cox18, Trpm1, Gnb4, Atp13a4, Hpdl, Nipal1, Polr3b, Sod1, Pnkp,
Cct5, Kars1, Slc25a46, Trim2, Capn8, Ubap1, Spart, Alms1, Sh3tc2, Capn13, Aifm1, Atp13a5, Nrg1, Rab7, Atl2, Arhgap19, Cox6a1, Uchl1, 1600014C10Rik, Atp12a, Bag3, B4galnt1, Morc2a, Mtmr9, Nars1,
Aars1, Hspb1, Aldh18a1, Pmp2, Gm6993, Reep2, Nefh, Sec23ip, Kif5a, Lmna, Kif5c, Ighmbp2, Spg21, Atp1a4, Kpna3, Nt5c2, Afg3l1, Dcaf8, Reep5, Trpv4, Rtn4, Sgpl1, Ddhd2, Atp1a2, Cfap276,
Fbln5, Reep1, mt-Atp6, Capn12, Fgd2, Capn11, Tnfrsf11b, Ddhd1, Mtmr2, Gdap1, Fars2, Ap4m1, Kif5b, Erlin1, Sptssa, Pcyt2, Cryab, Pi4ka, L2hgdh, Vcp, Sbf2, Tbcb, Washc5, Entpd1, Ampd2,
Gdap1l1, Dync1h1, Als2, Slc1a4, Rtn3
